Gene list: eye development (GO:0001654)
Species: Drosophila melanogaster
Database: FlyEnrichr library GO Biological Process GeneRIF Predicted zscore
Set type: genes predicted for the term from their co-expression with genes already linked to it

Genes (49):
18w Akap200 arm bowl br brk ci cora Dark Dlish ds ec emc Eogt ex fj fra ft gbb Ge-1 Gli Hem ihog Inx2 Kdm2
kto kuz Lam nesd Nrx-IV Pabp2 ptc robo1 robo2 sd Ser sinu spi Src42A su(f) tara Tollo Traf4 trn tsh unc-5 Vang Wnt5 XNP
